Organism: Mus musculus
Source: TransmiR v3, ChIP-seq

Level 1: binding at a predicted promoter (163):
mmu-let-7b, mmu-let-7c-2, mmu-let-7f-2, mmu-mir-101c, mmu-mir-106a, mmu-mir-10a, mmu-mir-12180, mmu-mir-12181, mmu-mir-12188, mmu-mir-12191, mmu-mir-12194, mmu-mir-12197, mmu-mir-12203, mmu-mir-124-1, mmu-mir-124-2, mmu-mir-124-3, mmu-mir-124b, mmu-mir-1258, mmu-mir-128-2, mmu-mir-130a, mmu-mir-130c, mmu-mir-133c, mmu-mir-135b, mmu-mir-143, mmu-mir-145a,
mmu-mir-17, mmu-mir-181c, mmu-mir-181d, mmu-mir-182, mmu-mir-183, mmu-mir-185, mmu-mir-1894, mmu-mir-18a, mmu-mir-18b, mmu-mir-1901, mmu-mir-1928, mmu-mir-1930, mmu-mir-1932, mmu-mir-1941, mmu-mir-1942, mmu-mir-1945, mmu-mir-1946b, mmu-mir-1953, mmu-mir-1955, mmu-mir-1962, mmu-mir-1970c, mmu-mir-1983, mmu-mir-19a, mmu-mir-19b-1, mmu-mir-19b-2,
mmu-mir-201, mmu-mir-204, mmu-mir-20a, mmu-mir-20b, mmu-mir-216b, mmu-mir-2861, mmu-mir-300, mmu-mir-3060, mmu-mir-3063, mmu-mir-3065, mmu-mir-3074-2, mmu-mir-3078, mmu-mir-3089, mmu-mir-3091, mmu-mir-3099, mmu-mir-3100, mmu-mir-3103, mmu-mir-3104, mmu-mir-3105, mmu-mir-3113, mmu-mir-326, mmu-mir-338, mmu-mir-363, mmu-mir-376a, mmu-mir-376b,
mmu-mir-376c, mmu-mir-3960, mmu-mir-423, mmu-mir-449a, mmu-mir-449b, mmu-mir-449c, mmu-mir-466f-4, mmu-mir-466j, mmu-mir-488, mmu-mir-5103, mmu-mir-5104b, mmu-mir-5112, mmu-mir-5124a, mmu-mir-5129, mmu-mir-5131, mmu-mir-5133, mmu-mir-547, mmu-mir-5615-1, mmu-mir-5616, mmu-mir-5620, mmu-mir-5625, mmu-mir-6236, mmu-mir-6241, mmu-mir-6343, mmu-mir-6346,
mmu-mir-6347, mmu-mir-6356, mmu-mir-6358, mmu-mir-6362, mmu-mir-6383, mmu-mir-6401, mmu-mir-6402, mmu-mir-654, mmu-mir-667, mmu-mir-6715, mmu-mir-688, mmu-mir-6906, mmu-mir-6909, mmu-mir-6911, mmu-mir-6917, mmu-mir-692-2, mmu-mir-6921, mmu-mir-6922, mmu-mir-6923, mmu-mir-6934, mmu-mir-6937, mmu-mir-6939, mmu-mir-6977, mmu-mir-6982, mmu-mir-6985,
mmu-mir-7000, mmu-mir-7002, mmu-mir-7005, mmu-mir-7037, mmu-mir-7047, mmu-mir-7048, mmu-mir-7055, mmu-mir-706, mmu-mir-7076, mmu-mir-7080, mmu-mir-7081, mmu-mir-7084, mmu-mir-7087, mmu-mir-7116, mmu-mir-7118, mmu-mir-7119, mmu-mir-7216, mmu-mir-7220, mmu-mir-7225, mmu-mir-7229, mmu-mir-7233, mmu-mir-760, mmu-mir-7648, mmu-mir-7651, mmu-mir-7653,
mmu-mir-7656, mmu-mir-7670, mmu-mir-7688, mmu-mir-7b, mmu-mir-8100, mmu-mir-8116, mmu-mir-8119, mmu-mir-8120, mmu-mir-92a-1, mmu-mir-92a-2, mmu-mir-96, mmu-mir-9768, mmu-mir-98

Level 2: binding at a promoter supported by high-throughput data (77):
- mmu-mir-697
- mmu-mir-1843a
- mmu-mir-6919
- mmu-mir-1192
- mmu-mir-692-1
- mmu-mir-6384
- mmu-mir-491
- mmu-mir-704
- mmu-mir-3062
- mmu-mir-6958
- mmu-mir-7068
- mmu-mir-1958
- mmu-mir-28c
- mmu-mir-7009
- mmu-mir-6951
- mmu-mir-191
- mmu-mir-8092
- mmu-mir-210
- mmu-mir-6916
- mmu-mir-3569
- mmu-mir-721
- mmu-mir-3618
- mmu-mir-3084-1
- mmu-mir-3073a
- mmu-mir-6961
- mmu-mir-6907
- mmu-mir-6910
- mmu-mir-2139
- mmu-mir-3084-2
- mmu-mir-7083
- mmu-mir-1947
- mmu-mir-7665
- mmu-mir-375
- mmu-mir-6968
- mmu-mir-6957
- mmu-mir-6403
- mmu-mir-7654
- mmu-mir-7021
- mmu-mir-1951
- mmu-mir-6399
- mmu-mir-6374
- mmu-mir-6984
- mmu-mir-678
- mmu-mir-6905
- mmu-mir-148b
- mmu-mir-151
- mmu-let-7d
- mmu-mir-7070
- mmu-mir-7015
- mmu-mir-7019
- mmu-mir-6975
- mmu-mir-6938
- mmu-mir-8104
- mmu-mir-1306
- mmu-mir-6896
- mmu-mir-8093
- mmu-mir-6913
- mmu-mir-186
- mmu-let-7f-1
- mmu-mir-103-1
- mmu-mir-3067
- mmu-mir-5624
- mmu-mir-8094
- mmu-mir-6996
- mmu-mir-877
- mmu-mir-6998
- mmu-mir-1249
- mmu-mir-137
- mmu-mir-717
- mmu-mir-691
- mmu-mir-7115
- mmu-mir-7666
- mmu-mir-6933
- mmu-let-7a-1
- mmu-mir-425
- mmu-mir-6994
- mmu-mir-8107

Transcription factor: Neurog2 (neurogenin 2)
